Organism: Homo sapiens
Source: Harmonizome dataset CCLE Cell Line Gene Expression Profiles
Set type: cell line
Association: gene-cell line associations by differential expression of gene across cell lines
Measurement: gene expression by microarray

High expression (331):
TMEM67, HTR2B, DTWD2, ANKS1A, CITED1, ATP6V1C1, MAD2L1BP, FKBP1A, RHOQ, PLEKHB2, HMGXB3, IDI2-AS1, GLRX2, ATP6V1H, SPMAP1, TBC1D4, USP53, FASTKD2, HS1BP3, VAT1, BMPR2, APOLD1, PGK1, HDAC8, RGS1,
LINC00518, ZNF697, MIMS1, RNF14, LOC100507642, GOLGA7B, ZNF654, MBLAC2, RETREG2, ETV3, LNPK, C1QTNF3, WIPF3, TEX41, EGLN1, WFDC1, TAB3, PYGB, ARMC9, YTHDF3, AMMECR1L, PARVB, PIP4P2, RNF170, HOXD1,
ANKRD54, RLIM, METTL9, HMG20B, NCK2, RAB17, IL36B, S100A1, SAMM50, GPR143, NR4A3, ANKRD30B, HTN1, ITGB3, COL9A3, TGFBRAP1, ZNF827, GPM6B, MIMS2, SSH1, ATP6V1G1, ST3GAL4, ZNF114, DBNDD1, ABCG5,
RSPH9, MMP8, EN2, FLJ16779, MUC7, STAM2, PTPA, FEM1C, SH3TC2, CPXM2, TYRP1, GAPDHS, RAP2B, MFSD12, CGGBP1, BCAS3, TYR, INPP5F, PROS1, LOC285000, TBC1D7, ENTPD6, C10orf90, ITGA10, MOAP1,
DUSP10, TSPAN14, SPRY4, SLCO5A1, NPY6RP, PACSIN2, IFRD1, HSPA9, SLC7A8, A2M, COQ10B, SLC23A2, RAB38, LYSET, RAB7A, GYG2, SRFBP1, LOC157273, FAM91A1, PHLDA3, TMEM268, CHCHD3, NUP50, SLC27A3, SLAMF9,
CCDC140, SLC25A32, SLC16A6, IL1RAP, LOXL3, ACOT12, PIGA, ARSG, MRGPRX4, CD63, CLDN20, SLC1A4, KRTAP7-1, ARPC1B, GJB1, ATP6V1E1, FOSB, AGAP3, SDCBP, TTL, EGR1, ASAH1, BCAP29, MGAT1, SPRY2,
ART3, MICAL3, ETV5, BIRC7, BEST1, ACP5, AFAP1L1, ENO2, KDM3A, BBX, LOC100505498, MITF, FYCO1, MOSPD2, ATP6V1F, MREG, RETSAT, CPB2, CYGB, DSTYK, SNED1, SLC35B4, SLC35B2, BBS5, THEM4,
KCTD7, CPA2, H4C8, ANO4, YWHAZ, IL1RAPL1, DPYS, SLU7, XYLB, CHIC1, PFKFB4, CA5BP1, ZNHIT1, MAFF, AP1S2, HAGLR, PMEL, AFF4, SPATS1, NR4A1, DGKG, PSEN2, SKP1, ST3GAL6, TYRO3,
ABCC10, EFCAB13, FMN1, GHR, TCTA, C1orf216, QDPR, KRABD4, UCN2, SLC5A4, ZC3H12C, MLANA, PLN, PHACTR1, IMMP2L, MGC16025, RNF125, MED14, LINC00520, NRN1, ZNF689, DAAM2, EDNRB, LOC100132891, CCNL1,
WDR91, ZFYVE26, MBL2, FASTKD5, SUFU, CTNNB1, TBC1D9B, MLIP, LOXL4, TTYH2, ABCB5, TBC1D16, ITPKB, POMP, BUD31, CSRNP1, H1-9P, ETF1, TRPV2, CAPN3, CHL1, ATP6V0E1, NR4A2, MCAM, LPXN,
TRPM1, NME5, KCNN2, ZFYVE16, FCER1G, POLR3G, KANK1, TANGO2, SH2B3, TSPAN10, PALM2AKAP2, HOOK3, PRKAR1A, MYOZ2, RLBP1, G3BP2, ARHGEF11, TRIM63, TTLL4, MCOLN3, ENTHD1, FGFBP2, TBC1D14, EXOC8, SLC45A2,
CPEB2, SMCR8, RNF19A, FMNL2, MCC, MTERF1, SMG5, SPRY1, GIGYF2, PPFIA4, VIRMA, COPS8, TRIB2, NUDT4, SLC20A1, WDFY1, CBLB, ACSL3, IMPA1, EID3, ANKRD7, CDH19, RPS6KA3, TRIM51, FAM167B,
PCDHGB7, SGK1, NPC1, STXBP1, TREM1, MAP1LC3B, SLC5A6, ADAM23, HCCAT5, KLHL21, PMP2, HHAT, LINC00326, CDK2, JMJD6, CPOX, MIEF1, DCSTAMP, AKAP6, WHRN, RABIF, CPN1, RNF6, LRP12, MOSMO,
SLAMF7, CTSA, KLHL15, TNPO3, C1D, POLE4

Low expression (254):
LRRC18, ADAM33, FCN2, ZNF75D, CRYBA2, TRA2A, EFCAB6, ARMC2, PSMD5, CCDC42, LOC285593, TMEM42, PITPNM3, FNDC11, KRTAP4-3, LRTM1, ZNF514, KRT13, ADAMTS2, STUM, RARS2, CYP4B1, WTAP, HMGCS2, DKK4,
LOC100129098, C7orf33, MFNG, ORC3, H4C7, SIX2, FAAP20, MICAL2, NXNL2, ADAM7, SLC22A3, MEIOB, SPRN, ZNF436-AS1, CNGB1, SHOC1, OXT, MFSD2A, GPC3, SLC5A8, LOC100507599, FOXP2, DPPA5, LOC100506498, TFAP2B,
CCL11, C11orf21, ADA2, TMEM242, PXMP2, GOPC, SLC32A1, SAXO4, VENTXP1, LNP1, SHC3, SACS-AS1, GUCA2B, GUCY1B2, LDLR, SLC25A42, TMEM258, TECRL, PDZD2, MAPT-AS1, LYPD3, PDCD1, SOX30, WNT3, ZNF48,
LOC100507480, ICE2, TUBA3C, ACE, B3GNT4, RAB42, INGX, ZFAND4, LGI1, CCDC117, CFAP92, ANKRD65, IL36R, SMG7-AS1, WT1, CALM3, TENM1, MAFG-AS1, RND2, PTGER3, LYL1, LOC100507165, LOC100652824, APOBEC2, DAND5,
SYN1, LOC401134, WWC2-AS2, RBPJL, PDE6C, CFP, DOP1A, TMIGD2, HOATZ, TAS2R7, DTHD1, OR5L2, LOC100507530, TTLL9, LOC100506504, ZNF630, ZAN, ADGRE2, LOC100288123, CCL8, POSTN, CA9, TBP, ZDHHC19, CHDH,
TBX1, LOC100506929, PYHIN1, ALOX12P2, ELAVL3, TNK1, DGKB, MAP3K4, DGAT2, TRIM69, ASCL2, LOC171391, CCNC, PHF3, LINC01550, ALB, SHB, LEPR, ST7L, IPCEF1, FITM1, NDST3, FOLR3, PANX3, VIL1,
C1orf162, CBX5, KATNA1, SYCE1, GINM1, LOC401176, CADM2, GLUL, PBX4, GGT6, VSIG1, LOC100507283, NTNG2, PPP2R2D, BEGAIN, ITIH1, HNRNPCL1, TUBA4B, AMZ1, NFATC4, ITGAM, BRSK1, LEFTY2, STAC3, KNSTRN,
CASP8AP2, PSMB1, ULBP1, ZNF324B, LOC100134368, BAALC, HOXA11-AS, SLC16A8, EDDM3A, COA1, SHCBP1L, CHRDL2, SERPING1, MGAT3, NRXN1, PAGE5, NXPH3, ANGPTL2, MYCN, CD74, PCNT, CASP14, C5orf63, DYNLT3, LIN7A,
GP9, PRKAR1B, KLHL31, ZNF485, UFL1, NR2E1, GAS2L2, SPAG11B, ODAD2, LTO1, PISD, GBGT1, CACNA2D1, MOV10L1, KMT5C, BCAM, TNFSF15, AKIRIN2, NAAA, ITGAL, BHMT, ERVV-1, SYNPO, DKFZP434A062, ISM2,
SCN1A, KCNIP1, PCSK2, PTPRN2, CBLC, FGF9, LINC00184, MAB21L3, NUP107, PHF10, CFAP74, H4C13, WWOX, CPT1A, LIPE, GRAMD2B, GLS2, IRS4, PNMA8B, SYNCRIP, MS4A4A, KLK12, PSTPIP1, BCKDHB, KCNIP2,
C8orf34, CYP1B1-AS1, LRRC7, CKB

Set: SH4
